Organism: Homo sapiens
Source: Gene Ontology annotations
Aspect: biological process
Evidence codes: IBA biological aspect of ancestor; IDA direct assay; IEA electronic annotation; IMP mutant phenotype; ISS sequence or structural similarity; TAS traceable author statement

Genes annotated directly (28):
- ADISSP (adipose secreted signaling protein): involved in, IMP PMID:32024300
- CDKN1C (cyclin dependent kinase inhibitor 1C): involved in, IMP PMID:16943770
- CDKN2B (cyclin dependent kinase inhibitor 2B): involved in, IMP PMID:16943770
- CITED1 (Cbp/p300 interacting transactivator with ED-rich tail 1): involved in, TAS PMID:17336183
- CITED2 (Cbp/p300 interacting transactivator with ED-rich tail 2): involved in, ISS; IEA
- CREBBP (CREB binding lysine acetyltransferase): involved in, IMP PMID:25514493; IEA
- EP300 (EP300 lysine acetyltransferase): involved in, IMP PMID:25514493; IEA
- FLCN (folliculin): involved in, ISS; IBA
- GIPC1 (GIPC PDZ domain containing family member 1): involved in, ISS; IEA
- HIPK2 (homeodomain interacting protein kinase 2): involved in, IMP PMID:14678985
- HSP90AB1 (heat shock protein 90 alpha family class B member 1): involved in, IDA PMID:24613385
- ING2 (inhibitor of growth family member 2): involved in, IDA PMID:18334480
- LRG1 (leucine rich alpha-2-glycoprotein 1): involved in, IDA (causally upstream of positive regulation of endothelial cell proliferation) PMID:23868260; IDA (occurs in skin epidermis) PMID:32887674; IBA
- MEN1 (menin 1): involved in, IMP PMID:11274402
- MIR21 (microRNA 21): acts upstream of, IMP (occurs in epithelial cell of proximal tubule) PMID:31611175; ISS (occurs in CD4-positive helper T cell)
- MIR30B (microRNA 30b): involved in, IDA (occurs in blood vessel endothelial cell) PMID:28977001
- NRROS (negative regulator of reactive oxygen species): involved in, ISS; IEA
- RNF111 (ring finger protein 111): involved in, IBA
- SDCBP (syndecan binding protein): involved in, IMP PMID:25893292; IBA
- SLC2A10 (solute carrier family 2 member 10): acts upstream of or within, IMP (has input TGFB1) PMID:26376865
- SMAD4 (SMAD family member 4): involved in, IDA PMID:19328798
- SNW1 (SNW domain containing 1): involved in, IDA PMID:11278756
- STK11 (serine/threonine kinase 11): involved in, IMP PMID:18311138; IEA
- TGFB1I1: involved in, IDA PMID:18762808
- THBS1 (thrombospondin 1): involved in, IDA PMID:18555217; IEA
- TSC22D1 (TSC22 domain family member 1): involved in, IMP PMID:21791611
- TWSG1 (twisted gastrulation BMP signaling modulator 1): involved in, IDA (occurs in CD4-positive helper T cell) PMID:17164348
- ZEB2 (zinc finger E-box binding homeobox 2): involved in, IMP PMID:30592286

Genes annotated directly: involved in, IEA (4):
- FERMT1 (FERM domain containing kindlin 1)
- GOT1 (glutamic-oxaloacetic transaminase 1)
- MYOCD (myocardin)
- TGFBR3

GO term: positive regulation of transforming growth factor beta receptor signaling pathway
Any process that activates or increases the frequency, rate or extent of TGF-beta receptor signaling pathway activity.
Identifier: GO:0030511
Synonyms: positive regulation of TGF-beta receptor signaling pathway; positive regulation of TGFbeta receptor signaling pathway; positive regulation of transforming growth factor beta receptor signalling pathway; up regulation of transforming growth factor beta receptor signaling pathway; up-regulation of transforming growth factor beta receptor signaling pathway; upregulation of transforming growth factor beta receptor signaling pathway
Parent terms: is a regulation of transforming growth factor beta receptor signaling pathway; is a positive regulation of transmembrane receptor protein serine/threonine kinase signaling pathway; is a positive regulation of cellular response to transforming growth factor beta stimulus
Regulates: positively regulates transforming growth factor beta receptor signaling pathway
